Organism: Homo sapiens
Source: Human Phenotype Ontology gene annotations

Genes with this phenotype in their diseases (16):
- ACTB (actin beta): Becker nevus syndrome (ORPHA:64755, occasional)
- AGGF1 (angiogenic factor with G-patch and FHA domains 1): Capillary-lymphatic-venous malformation with segmental distribution (ORPHA:90308, very frequent)
- AKT1 (AKT serine/threonine kinase 1): Proteus syndrome (ORPHA:744, very frequent)
- EBP (EBP cholestenol delta-isomerase): X-linked dominant chondrodysplasia punctata (ORPHA:35173, frequent)
- H19 (H19 imprinted maternally expressed transcript): Silver-Russell syndrome due to an imprinting defect of 11p15 (ORPHA:231140, frequent)
- HOXD13 (homeobox D13): Brachydactyly type E (ORPHA:93387, occasional)
- IDH1 (isocitrate dehydrogenase (NADP(+)) 1): Ollier disease (ORPHA:296, occasional)
- IDH2 (isocitrate dehydrogenase (NADP(+)) 2): Ollier disease (ORPHA:296, occasional)
- IGF2 (insulin like growth factor 2): Silver-Russell syndrome due to an imprinting defect of 11p15 (ORPHA:231140, frequent)
- MAPRE2 (microtubule associated protein RP/EB family member 2): Multiple benign circumferential skin creases on limbs (ORPHA:2505, occasional)
- MPV17 (mitochondrial inner membrane protein MPV17): mitochondrial DNA depletion syndrome 6 (hepatocerebral type) (OMIM:256810, 1/1)
- PIK3CA (phosphatidylinositol-4,5-bisphosphate 3-kinase catalytic subunit alpha): Capillary-lymphatic-venous malformation with segmental distribution (ORPHA:90308, very frequent)
- PTEN (phosphatase and tensin homolog): Segmental outgrowth-lipomatosis-arteriovenous malformation-epidermal nevus syndrome (ORPHA:137608, very frequent)
- PTH1R (parathyroid hormone 1 receptor): Ollier disease (ORPHA:296, occasional)
- PTHLH (parathyroid hormone like hormone): Brachydactyly type E (ORPHA:93387, occasional)
- TUBB (tubulin beta class I): Multiple benign circumferential skin creases on limbs (ORPHA:2505, occasional)

Phenotype: Upper limb asymmetry
Difference in length or size between the right and left arm.
Identifier: HP:0100560
Synonyms: Unequal size of arms
Parent terms: is a Abnormality of the upper limb; is a Asymmetric growth
Child terms with annotated genes: Hemihypertrophy of upper limb (1)
